Organism: Homo sapiens
Source: Probes & Drugs

Targets (4):
- HTR2A (5-hydroxytryptamine receptor 2A): biochemical pActivity 8.59
- HTR2B (5-hydroxytryptamine receptor 2B): biochemical pActivity 8.59
- HTR2C (5-hydroxytryptamine receptor 2C): biochemical pActivity 8.59
- DRD2 (dopamine receptor D2): biochemical pActivity 5.8

Compound: DANITRACEN
